KIF1B (Homo sapiens): relations recorded in MSigDB transcription factor motif sets

KIF1B has its expression controlled by CUX1; E4F1; GATA1; HOXA9; LEF1; MAZ; MEIS1; MSX1; MYOD1; NFE2L1; REPIN1; RUNX1; SOX9; SP1; SREBF1; SRF; TFDP1; UBP1; VDR; YY1; ZBTB14.